Kinase: MAPK14 (mitogen-activated protein kinase 14)
Species: Homo sapiens
Database: KEA3, GTEx.coexp library
Content: genes co-expressed with the kinase across GTEx samples

Co-expressed genes (300):
USB1, CLEC4E, FRAT1, FCGR1A, NCF4-AS1, CMTM6, SELPLG, C19orf38, SHKBP1, ITGAM, ALPL, PIRAT1, WAS, IFITM2, MSRB1, LINC00937, CAP1, SKAP2, FGR, PLXNC1, FCGR2A, CXCR2, PELATON, NHSL2, FGD3,
FPR1, CRLF3, S100A9, HK3, PTAFR, STXBP2, S1PR4, TPK1, NLRC4, HRH2, TSEN34, PPM1M, ZNF319, TMEM71, GCA, USP15, RARA-AS1, RIN3, STX3, LINC02285, CASP8, LIPN, DOK3, MMP25, CCR2,
AGTRAP, IRF2, CCNDBP1, LILRA2, ARRB2, DDX60L, PIK3CG, NADK, KCNH7, AQP9, LILRA1, IL18R1, SYK, LINC01270, CLEC4D, LINC01410, JAML, APBB1IP, APOBEC3A, LY96, TBXAS1, BST1, JAK3, VNN2, HPSE,
HCLS1, MPPE1, SPI1, ZNF230, FCER1G, ITGB2, RNASEL, CD33, SIRPB1, PGS1, B9D2, TREML2, CYTH4, LILRB2, LAPTM5, ABTB1, FFAR2, SNX20, PYCARD, SLC22A4, NAMPT, RGS18, VSIR, NFE2, STK17B,
NRBF2, MNDA, DHRS13, NFAM1, ST20, SLC31A2, STX11, SECTM1, IGSF6, ARHGAP25, SIGLEC5, P2RY13, SLCO4C1, ADAM8, TALDO1, CASP4, PEAK3, TNFRSF10C, CCR1, SIGLEC7, ST8SIA4, VASP, GIMAP2, TLR8, ADGRG3,
CDC42SE1, TLR5, IRAK4, FPR2, EMB, PTPRC, GRK6, C5AR2, TRIM25, HAUS4, TNFSF8, PLBD1, GPR84, CARD8-AS1, NCF2, GPR65, GLT1D1, CD53, OSTF1, KCNE1, FYB1, TRIM21, CDA, FLOT2, DYSF,
ITGAX, CST7, AP5B1, PIK3CD-AS1, TLR1, ICAM3, CYP1B1-AS1, EVI2B, THEMIS2, VNN1, NAIP, ARPC5, KIAA0825, ZNF467, CYB5R4, CFP, RASGRP4, XPO6, VIM-AS1, NUMB, SIGLEC9, S100Z, TLR6, SLC12A9, CSF2RB,
MCTP2, MKNK1-AS1, HBB, ADGRE2, GPR141, LILRB3, RNF135, RNF149, RAB43, RALB, PSTPIP1, FADD, SIGLEC14, IL10RB, NME8, TLR4, VAV1, FCGR1BP, ARL11, CSF3R, SLA, RIPOR2, GAPT, IL17RA, RGS19,
CEACAM4, KCNE3, OSCAR, MSL3, CXCR1, CSF2RA, RAB32, TREML3P, PSTPIP2, RP2, PSMB8-AS1, FAM151B, YIPF1, CYBC1, FUT7, NMI, GLIPR2, ZBTB34, ARHGDIB, QTGAL, MILR1, H3-3A, TAS2R40, TYROBP, C14orf93,
CLEC12A, MCEMP1, NCF4, NFE4, FAM157A, IMPDH1, AOAH-IT1, RIPK3, BIN2, GMFG, CLEC4A, MYD88, ALPK1, ARHGAP30, LINC00243, UBXN2B, BMX, MEFV, PPP1R3D, CTBS, LILRA5, LCP1, PHF21A, LINC02908, LINC01271,
LYN, PROK2, LINC01907, GPSM3, LRRC25, CARD6, NLRP12, SAMSN1, LITAF, RHOG, C3orf86P, RNF24, CKLF, SIRPB2, C16orf54, ZNF746, SRGN, LAT2, SLC9A8, CIDEB, RGL4, FRAT2, TIPE2, SMAP2, IL18RAP,
PYGL, COP1, ALOX5AP, LILRA6, TLR2, GMIP, ALOX5, ZDHHC18, IFNGR2, RPS6KA1, MXD3, SELL, TNFSF13B, CR1, CD300LF, ADGRE1, CPPED1, C3orf62, MYO1F, IRAK3, LINC00528, HCK, HCG27, C1orf162, APOBR
